tnfrsf14
Homo sapiens, Harmonizome dataset GeneRIF Biological Term Annotations

tumor necrosis factor receptor superfamily, member 14. This gene encodes a member of the TNF (tumor necrosis factor) receptor superfamily. The encoded protein functions in signal transduction pathways that activate inflammatory and inhibitory T-cell immune response. It binds herpes simplex virus (HSV) viral envelope glycoprotein D (gD), mediating its entry into cells. Alternative splicing results in multiple transcript variants. [provided by RefSeq, Jul 2014] (NCBI Entrez Gene Database, 8764)

Set type: biological term
Association: gene-biological term associations from literature-supported statements describing functions of genes
Measurement: association by literature curation

Genes (9):
CD86, ANXA2, CD80, SIRPG, CXCL8, SPP1, CD209, CD28, TNFRSF14
